# Myosin heavy chains, class II (MYH)

Organism: Homo sapiens
Source: HGNC gene groups

Myosin-II isoforms are the major contractile proteins in muscle and also play several crucial roles in non-muscle contractility. Myosin-II molecules contain two motor domains and assemble into bipolar filaments. References: PMID:15037306.

Members (15):
- MYH9 (myosin heavy chain 9)
- MYH8 (myosin heavy chain 8)
- MYH16 (myosin heavy chain 16)
- MYH1 (myosin heavy chain 1)
- MYH7B (myosin heavy chain 7B)
- MYH14 (myosin heavy chain 14)
- MYH6 (myosin heavy chain 6)
- MYH13 (myosin heavy chain 13)
- MYH7 (myosin heavy chain 7)
- MYH10 (myosin heavy chain 10)
- MYH15 (myosin heavy chain 15)
- MYH11 (myosin heavy chain 11)
- MYH2 (myosin heavy chain 2)
- MYH4 (myosin heavy chain 4)
- MYH3 (myosin heavy chain 3)

Identifier: HGNC group 1098
Parent terms: subgroup of Myosin heavy chains
